Compound: WAY-270237
Species: Homo sapiens
Database: Probes & Drugs

Targets (6):
- GABRB3 (gamma-aminobutyric acid type A receptor subunit beta3): cellular pActivity 6.0
- GABRB2 (gamma-aminobutyric acid type A receptor subunit beta2): cellular pActivity 6.06
- GABRA1 (gamma-aminobutyric acid type A receptor subunit alpha1): cellular pActivity 6.06
- GABRA3 (gamma-aminobutyric acid type A receptor subunit alpha3): cellular pActivity 6.0
- GABRG2 (gamma-aminobutyric acid type A receptor subunit gamma2): cellular pActivity 6.06
- GABRA2 (gamma-aminobutyric acid type A receptor subunit alpha2): cellular pActivity 6.41
